Organism: Homo sapiens
Source: Enrichr library HuBMAP ASCTplusB augmented 2022
Set type: marker genes of a cell type
Resource: https://hubmapconsortium.github.io/ccf-asct-reporter/

Genes (103):
A2ML1, ABCA10, ABRA, ACSM6, ADCY10, BCO2, C3orf49, CATSPERE, CCSER1, CDKL5, CELA2B, CFAP221, CIAPIN1P, CKMT2, CNGB3, CNOT6LP1, COL6A6, CPO, CRPPA, CTAGE14P, CYP3A4, CYP3A7, CYP4A22, DDX4, DNAH6,
DSC1, EIF2AP4, ERVFRD-1, FCF1P3, FSHR, FTOP1, GAPDHP23, GAPDHP27, GAPDHP33, GPLD1, GPR87, GRHL2, GYPA, GYPB, GYPE, HAO2, HSD3B1, HSD3B2, HSD3BP1, HSD3BP2, HSD3BP3, HSD3BP4, HSD3BP5, HTR1E, HTR1F,
HTR3B, HTR4, IGFL4, INHCAP, IQCJ, KCNH7, KCNV1, KLF8, LOC100507562, LOC105376081, LRRC53, LRRTM4, MCF2L2, METTL24, OR7E13P, OR8S1, OVCH2, PDZD9, PIK3C2G, PLEKHA5, RAG2, RASGRF2, RIMS2, RP11-317B7.2, RP11-460G11.2,
RP11-530N7.2, RP11-535M15.2, RP11-588H23.5, RP11-701H24.9, RP11-709A23.2, RP4-673D20.4, RPL7P29, SLC22A10, SLC22A24, SLC22A25, SLC2A3P2, SLCO4C1, SPMIP2, STPG2, STX19, SYT10, TECRL, TMEM232, TMPRSS11F, TPTE2P5, TVP23CP2, WDR64, ZNF209P, ZNF429, ZNF483,
ZNF493, ZNF519, ZNF728

Set: Exc L3-5 RORB TNNT2 - Brain
